# nuclear pore

Organism: Bos taurus
Source: Gene Ontology annotations
Aspect: cellular component
Evidence codes: IBA biological aspect of ancestor; IEA electronic annotation; ISS sequence or structural similarity

A protein complex providing a discrete opening in the nuclear envelope of a eukaryotic cell, where the inner and outer nuclear membranes are joined.

Genes annotated directly (4):
- NUP50 (nucleoporin 50): part of, IEA; IBA
- NUP93 (nucleoporin 93): part of, IEA; ISS; IBA
- RANBP2 (RAN binding protein 2): part of, IBA; IEA; ISS
- XPOT (exportin for tRNA): colocalizes with, IEA

Genes annotated directly: part of, IEA (39):
- A0AAA9RWW7
- AAAS (aladin WD repeat nucleoporin)
- BICD2 (BICD cargo adaptor 2)
- CETN2 (centrin 2)
- CETN3 (centrin 3)
- CHMP1B (charged multivesicular body protein 1B)
- CHMP3 (charged multivesicular body protein 3)
- CHMP4A (charged multivesicular body protein 4A)
- CHMP4C (charged multivesicular body protein 4C)
- CHMP5 (charged multivesicular body protein 5)
- CHMP6 (charged multivesicular body protein 6)
- ENY2 (ENY2 transcription and export complex 2 subunit)
- GLE1 (GLE1 RNA export mediator)
- MCM3AP (minichromosome maintenance complex component 3 associated protein)
- MVP (major vault protein)
- MX2 (MX dynamin like GTPase 2)
- NDC1 (NDC1 transmembrane nucleoporin)
- NUP107 (nucleoporin 107)
- NUP133 (nucleoporin 133)
- NUP155 (nucleoporin 155)
- NUP188 (nucleoporin 188)
- NUP205 (nucleoporin 205)
- NUP35 (nucleoporin 35)
- NUP37 (nucleoporin 37)
- NUP54 (nucleoporin 54)
- NUP58 (nucleoporin 58)
- NUP62 (nucleoporin 62)
- NUP85 (nucleoporin 85)
- NUP88 (nucleoporin 88)
- NUP98 (nucleoporin 98 and 96 precursor)
- NUTF2 (nuclear transport factor 2)
- NXT1 (nuclear transport factor 2 like export factor 1)
- PCID2 (PCI domain containing 2)
- SEC13 (SEC13 homolog, nuclear pore and COPII coat complex component)
- SEH1L (SEH1 like nucleoporin)
- SENP2 (SUMO specific peptidase 2)
- SNUPN (snurportin 1)
- TPR (translocated promoter region, nuclear basket protein)
- XPO7 (exportin 7)

Genes annotated directly: part of, IBA; IEA (4):
NUP153 NUP160 NUP214 RAE1

Genes annotated directly: part of, IBA (10):
G5E619 LOC132346044 NUP210 NUP210L POM121C RAN RANBP1 RANBP17 RANBP3 RANBP3L

Further genes annotated to more specific terms (3):
- MAD1L1 (mitotic arrest deficient 1 like 1)
- NXT2 (nuclear transport factor 2 like export factor 2)
- NUP43 (nucleoporin 43)

Identifier: GO:0005643
Synonyms: NPC; nuclear pore complex; nucleopore
Parent terms: is a nuclear protein-containing complex; part of nuclear envelope
Child terms with annotated genes: nuclear pore outer ring (8); nuclear pore inner ring (2); nuclear pore central transport channel (4); nuclear pore cytoplasmic filaments (3); nuclear pore nuclear basket (10); cytoplasmic side of nuclear pore (1)
